# cellular response to heat (GO:0034605)

Organism: Caenorhabditis elegans
Source: WormEnrichr library GO Biological Process GeneRIF Predicted zscore
Set type: genes predicted for the term from their co-expression with genes already linked to it

Genes (200):
aat-3 ain-2 alr-1 anoh-2 arrd-4 atf-6 attf-4 B0228.6 B0250.12 baz-2 bet-2 bug-1 C05E11.3 C06B8.7 C14A11.2 C17H11.6 C24A8.6 C36E8.4 cam-1 cbp-1 ceh-20 ceh-58 ceh-6 chd-7 ckk-1
cls-3 cnt-2 coh-1 cpna-5 csk-1 cst-1 daf-1 daf-19 daf-3 daf-4 daf-5 dct-1 ddr-2 dep-1 dgk-3 dip-2 dlg-1 dpy-21 dpy-27 efk-1 efn-4 egl-27 elks-1 epc-1 F10E7.9
F14B4.1 F18C5.10 F20C5.6 F25F8.1 F26F12.3 F33G12.6 F38B7.3 F46H5.4 F53B3.5 F53C3.5 F53C3.6 F54C8.6 F57A8.1 F58D5.5 fkh-7 flcn-1 fmil-1 frm-7 gei-4 gei-8 gmeb-1 gogo-1 grk-1 gsp-2 hif-1
hst-3.2 igcm-3 jac-1 jip-1 jmjd-3.1 jnk-1 K01A2.3 K02A6.3 K09F5.6 K10C3.4 kal-1 klc-2 kpc-1 ksr-1 lact-4 ldb-1 let-526 lgl-1 lin-17 lin-28 lin-59 lit-1 lrch-1 M02E1.1 M03C11.1
M03D4.4 mab-20 madd-2 magi-1 mapk-15 max-1 memo-1 mig-10 mig-38 miz-1 mml-1 mnk-1 mtm-3 myrf-2 ncam-1 ncx-3 nhl-3 nhr-20 nhr-4 nhr-46 nhr-49 nlr-1 nosr-1 nrx-1 nsy-1
nurf-1 oga-1 ogt-1 olrn-1 pkn-1 plx-2 pmk-2 pqn-53 ptp-1 ptp-3 R04E5.8 R06C1.6 R107.5 rgs-1 rig-1 rpi-2 rpm-1 rsf-1 sax-3 scd-1 sdn-1 sek-1 set-16 set-19 skr-19
skr-21 sma-9 snf-1 snx-27 soem-1 sop-2 sor-1 spc-1 sup-37 syd-1 syd-2 syd-9 syg-1 T28B11.1 T28B8.1 ten-1 toca-1 toe-4 tol-1 trk-1 ttyh-1 unc-108 unc-2 unc-44 unc-5
unc-70 unc-73 unc-79 unc-84 vab-1 vab-15 vab-3 vav-1 W03G11.4 W06H8.6 W08A12.3 wdfy-3 xpo-1 Y39G10AR.11 Y43F8B.2 Y43F8C.3 Y44A6C.1 Y64G10A.7 zag-1 ZC443.3 zfp-1 ZK1307.7 ZK287.1 ZK484.3 zoo-1
